prostaglandin secretion (GO:0032310)
Homo sapiens, miEAA, GO Annotations indirect mature

microRNAs (26):
- hsa-miR-8064
- hsa-miR-7-1-3p
- hsa-miR-98-3p
- hsa-miR-16-5p
- hsa-miR-208a-3p
- hsa-miR-26a-5p
- hsa-miR-23b-3p
- hsa-miR-1-3p
- hsa-miR-105-5p
- hsa-miR-7856-5p
- hsa-let-7f-1-3p
- hsa-miR-125b-5p
- hsa-miR-300
- hsa-let-7b-3p
- hsa-miR-3658
- hsa-miR-4666a-3p
- hsa-miR-3924
- hsa-miR-324-5p
- hsa-let-7a-3p
- hsa-miR-499a-5p
- hsa-miR-1277-5p
- hsa-miR-7-2-3p
- hsa-miR-381-3p
- hsa-miR-155-5p
- hsa-miR-208b-3p
- hsa-miR-7853-5p
